# MTR

Organism: Homo sapiens
Source: miEAA, miRTarBase mature

microRNAs (18):
hsa-miR-4635, hsa-miR-106b-5p, hsa-miR-484, hsa-miR-573, hsa-miR-3616-5p, hsa-miR-10a-5p, hsa-miR-218-5p, hsa-miR-5585-5p, hsa-miR-30d-5p, hsa-miR-30c-5p, hsa-miR-3064-3p, hsa-miR-30b-5p, hsa-miR-548ax, hsa-miR-30a-5p, hsa-miR-4715-3p, hsa-miR-30e-5p, hsa-miR-548ao-5p, hsa-miR-193b-3p
